Organism: Rattus norvegicus
Source: Alliance of Genome Resources disease annotations
Evidence codes: IEA electronic annotation

Associated genes (1):
- Rmnd1 (required for meiotic nuclear division 1 homolog): implicated via orthology, IEA based on RMND1 (Hsa)

Disease: combined oxidative phosphorylation deficiency 11
A combined oxidative phosphorylation deficiency characterized by neonatal hypotonia, lactic acidosis, death in infancy and in some cases respiratory insufficiency, foot deformities, or seizures that has material basis in homozygous or compound heterozygous mutation in the RMND1 gene on chromosome 6q25.1.
Identifier: DOID:0111481
Synonyms: combined oxidative phosphorylation defect type 11; COXPD11; infantile encephaloneuromyopathy, due to mitochondrial translation defect
Parent terms: is a autosomal recessive disease; is a combined oxidative phosphorylation deficiency
